Organism: Homo sapiens
Source: Enrichr library Rummagene transcription factors
Set type: gene sets mined from supplementary tables of open-access papers
Resource: https://rummagene.com/

Genes (16):
- MED1 (mediator complex subunit 1)
- MYB (MYB proto-oncogene, transcription factor)
- NFE2 (nuclear factor, erythroid 2)
- NFKB1 (nuclear factor kappa B subunit 1)
- NFYA (nuclear transcription factor Y subunit alpha)
- NFYB (nuclear transcription factor Y subunit beta)
- PBX1 (PBX homeobox 1)
- PBX3 (PBX homeobox 3)
- RELA (RELA proto-oncogene, NF-kB subunit)
- RUNX1 (RUNX family transcription factor 1)
- RUNX3 (RUNX family transcription factor 3)
- SP1 (Sp1 transcription factor)
- SP2 (Sp2 transcription factor)
- STAT1 (signal transducer and activator of transcription 1)
- USF1 (upstream transcription factor 1)
- USF2 (upstream transcription factor 2, c-fos interacting)

Set: PMC10348769-jci-133-158348-s008.pdf-711-MAZ MAZ
Study: PMC10348769
